# mitochondrial L-ornithine transmembrane transport

Organism: Mus musculus
Source: Gene Ontology annotations
Aspect: biological process
Evidence codes: IBA biological aspect of ancestor; IEA electronic annotation; IMP mutant phenotype; ISO sequence orthology; ISS sequence or structural similarity

The process in which L-ornithine is transported across a mitochondrial membrane, into or out of the mitochondrion.

Genes annotated directly (3):
- Slc25a29 (solute carrier family 25 (mitochondrial carrier, palmitoylcarnitine transporter), member 29): involved in, IMP PMID:19287344; ISS; IBA; IEA; 1 more
- Slc25a2 (solute carrier family 25 (mitochondrial carrier, ornithine transporter) member 2): involved in, ISO
- Slc25a15 (solute carrier family 25 (mitochondrial carrier ornithine transporter), member 15): involved in, IBA

Identifier: GO:1990575
Parent terms: is a L-ornithine transmembrane transport; is a mitochondrial transmembrane transport
